topotecan
Homo sapiens, DrugCentral

Targets (12):
- ABCB1 (ATP binding cassette subfamily B member 1): transporter
- ABCC2 (ATP binding cassette subfamily C member 2): transporter
- ABCC4 (ATP binding cassette subfamily C member 4 (PEL blood group)): transporter
- ABCG2 (ATP binding cassette subfamily G member 2 (JR blood group)): transporter
- CYP3A4 (cytochrome P450 family 3 subfamily A member 4): pIC50 5.818; enzyme
- HIF1A (hypoxia inducible factor 1 subunit alpha): pIC50 7.22; transcription factor
- NR1I2 (nuclear receptor subfamily 1 group I member 2): nuclear hormone receptor
- SLC22A2 (solute carrier family 22 member 2): pIC50 4.21; transporter
- SLC47A1 (solute carrier family 47 member 1): pIC50 5.89; transporter
- SLC47A2 (solute carrier family 47 member 2): pIC50 5.07; transporter
- TOP1 (DNA topoisomerase I): pKd 7.58; enzyme
- TOP1MT (DNA topoisomerase I mitochondrial): inhibitor; mechanism of action; enzyme
